Organism: Homo sapiens
Source: Harmonizome dataset CCLE Cell Line Gene CNV Profiles
Set type: cell line
Association: gene-cell line associations by copy number variation of gene across cell lines
Measurement: copy number variation by microarray

High copy number (357):
PCAT19, ACADVL, AGTR2, ZBTB4, ACAP1, MIR1298, MIR4329, SNORD10, GPS2, MIR764, FGF11, TMEM256-PLSCR3, SLC35G6, PTCHD1-AS, NTN1, TNFSF12-TNFSF13, SNORA35, EIF4A1, POLR2A, PLSCR3, CLDN7, SENP3-EIF4A1, SNORA67, MIR548AN, LHFPL1,
DVL2, SLC6A14, MIR1912, MIR1264, MIR1911, TMEM102, RPA4, TNK1, SOX15, MIR324, NLGN2, SENP3, SPIN2B, CT83, CTDNEP1, CD68, GABARAP, BEX1, SNORA48, BEX4, CHRNB1, MIR448, MPDU1, ALOX12P2, TNFSF13,
ELP5, PHF23, NEURL4, YBX2, NXF3, EIF5A, SLC2A4, TNFSF12, AMOT, SPEM1, TMEM256, SPEM2, LINC00630, GNB1, RAB40AL, DLG4, SLC16A11, CLEC10A, ASGR1, ASGR2, CAPN6, KCNE5, NXT2, ACSL4, GUCY2F,
DCX, SERTM2, TRPC5OS, TRPC5, FXR2, POF1B, ZNF711, CHM, KLHL4, BACC1, ALOX12, MIR497, SLC16A13, MIR497HG, MIR195, RNASEK-C17orf49, RNASEK, LOC100506713, BCL6B, CPXCR1, TGIF2LX, PABPC5, PIMREG, AIPL1, C17orf100,
ALOX15P1, KIAA0753, MIR4520-2, MIR4520-1, TXNDC17, MED31, PITPNM3, SLC13A5, FBXO39, XAF1, CTSLP2, TEKT1, SATL1, UBE2DNL, APOOL, OR1D4, USP43, RAB9B, GLRA4, PLP1, MORF4L2, MORF4L2-AS1, TCEAL8, BEX3, TCEAL7,
TCEAL9, BEX2, RAB40A, TCEAL5, TMEM31, TCEAL3, TCEAL1, TCEAL4, LOC286437, ESX1, FAM199X, ZCCHC18, TEX13A, ATP1B2, GPRASP2, GPRASP1, ZMAT1, ARMCX5-GPRASP2, NAP1L3, IRS4, ARMCX1, ARMCX2, BEX5, TCEAL2, ARMCX6,
ARMCX5, ARMCX3, PLS3, GPRASP3, TMSB15A, TCEAL6, NXF5, LOC643486, HTR2C, NXF4, FAM133A, WRAP53, EFNB3, DNAH2, TP53, RTL9, CRIPTO3, MIR3978, TMEM164, SNORD96B, SAT2, ALG13, SHBG, CDC73, CSTF2,
SH3GL1P1, LRRC37B, SHLD2P3, MFSD6L, PIK3R6, PAK3, H2BW2, NRK, SLC25A53, XKRX, CLDN2, DNAAF6, RIPPLY1, NUP62CL, RBM41, PRPS1, CENPI, MID2, PSMD10, ARMCX4, DRP2, COL4A6, TSC22D3, TEX13B, HNRNPH2,
GLA, TAF7L, PCDH11X, ATG4A, ARL13A, VSIG1, TIMM8A, AMMECR1, CHRDL1, CYLC1, POU3F4, HDX, RPS6KA6, SRPX2, TNMD, SYTL4, PCDH19, XRCC6P5, BTK, RPL36A-HNRNPH2, RPL36A, NOX1, PIK3R5, ARGFXP2, PSMD11,
DIAPH2, IL13RA2, KCTD11, TMEM95, TMSB15B, RADX, PWWP3B, LUZP4, COL4A5, RBMXL3, TRMT2B, DACH2, TSPAN6, SLIT3, RHOT1, MIR632, ZNF207, FLJ36000, LRCH2, C17orf75, RHBDL3, H2BW1, IL1RAPL2, TBC1D8B, RNF128,
KLHL13, ALOX15, NOTCH2NLA, RNF222, RPL26, LOC100128288, KRABD2, MYH10, SERPINA7, TMEM35A, STX8, GGT3P, NDEL1, TTTY22, IMMP2L, PSEN2, RP9, SMG6, COQ8A, MGC12916, CDRT15, CDC42BPA, COX10, HLA-DRB5, OR4C11,
ADGRL2, XKR6, HS3ST3B1, HLA-DRB1, ZNF726, HLA-DRB6, KIR3DL1, BBS9, OR4C6, HAVCR1P1, CCDC88A, SACK1G, RPSA2, ZNF254, OR4C16, PRPSAP2, H3-3A, SLC5A10, HBS1L, OR4S2, CDC42, SDE2, LEFTY2, LBR, ACBD3,
TMEM63A, MIXL1, FBXW10, TVP23B, EPN2-IT1, EPN2-AS1, RNF112, FOXO3B, ZNF286B, SRP9, MFAP4, MAPK7, B9D1, MIR1180, STUM, PYCR2, LEFTY1, PARP1, AGMO, HLA-DQB1, LIN9, OR4P4, TRIM16L, TBC1D28, EPN2,
ITPKB, GRAP, KIR2DL4, CTNND2, ENAH, DNAH14, PATJ, RTN4RL1, SUZ12, CORO6, LCE1E, UTP6, LINC02693, TP53I13, ABHD15, GIT1, ANKRD13B, MIR3184, MIR423, FAF1, COPRS, EPHX1, ZC3H12A, MIR5581, MEAF6,
CPD, SMYD4, NSRP1, LITATS1, EFCAB5, TMIGD1, GRAPL

Low copy number (436):
KDR, PRR27, BRCC3, FUNDC2, MTCP1, CMC4, DOCK11, KCNG3, CLASP2, PCOLCE2, MIR3202-2, MIR3202-1, IRAK1, MIR718, MECP2, L1CAM, HOXC8, HOXC9, HOXC6, LOC100240735, HOXC5, HOXC4, MIR615, PFAS, AURKB,
MAGEA1, MIR105-2, MIR105-1, MIR767, F8, PLPPR1, CFAP418-AS1, AKAP8, CHRNA7, AKAP8L, ZNF275, BGN, TMEM187, SNORA70, RPL10, TAFAZZIN, DNASE1L1, ATP6AP1, SLC10A3, FAM50A, GDI1, LAGE3, PLXNA3, CTAG2, SNORA56,
SMIM9, PFN1P2, LOC653513, NBPF9, FLJ12825, LINC00324, CTC1, CETN2, GABRQ, CRK, OR4F5, GPM6A, ATXN1, GPR39, CHFR, SSR4, PDZD4, HCFC1, RENBP, NAA10, ARHGAP4, AVPR2, FAM3A, G6PD, IKBKG,
MIR664B, SNORA36A, DKC1, VAT1L, MAGEA3, YWHAE, MRM3, MAGEA8, TMEM185A, IDS, EOLA1, EOLA1-DT, MIR33B, ATPAF2, SREBF1, SMCR5, TOM1L2, FAM27C, MAGEA12, CD40LG, ARHGEF6, RAB39B, FATE1, ZFP92, DUSP9,
OPN1LW, SRPK3, IDH3G, PLXNB3, PNCK, SLC6A8, BCAP31, ABCD1, EMD, MPP1, LRMDA, GEMIN4, DBIL5P, TLCD3A, GLOD4, MIR452, MAGEA4, MAGEA10, TREX2, EOLA2-DT, MIR2114, MTMR1, MTM1, DRG2, DRC3,
LOC440896, CSAG1, SLITRK4, FMR1, FMR1-AS1, FMR1NB, CLIC2, SPANXB1, HMGB3, VMA21, MIR4330, GPR50, CNGA2, CCNQ, GAB3, CCAR2, MAGEA5P, LOC100533997, MYO15A, FYB1, EOLA2, MAGEA11, GID4, SLC25A5-AS1, ZCCHC12,
LONRF3, SLC25A5, PGRMC1, IL13RA1, SPANXN4, MAGEC2, UBE2NL, SPANXC, LDOC1, OPN1MW, TEX28, OPN1MW2, TKTL1, SOX3, LINC00632, CDR1, MIR1277, GABRE, CMTM7, CD99L2, SLC7A6OS, PGM5P2, ANKFY1, ZMIZ1, SLITRK2,
MAGEC3, PASD1, MIR509-3, MIR509-1, MIR509-2, MIR510, MIR506, MIR514B, MIR508, MIR507, UTP14A, ZDHHC9, RAB33A, VAV2, DHRS7C, ELAC2, GALNT13, SRD5A1P1, FGF13, GPR101, SNORD61, RBMX, FOXD4L6, ZNG1F, MPRIP,
UBE2G1, THOC2, RNF113A, TMEM255A, ZBTB33, NKAPP1, RHOXF1, NKAP, UPF3B, RPL39, SNORA69, SOWAHD, MIR891A, MIR890, MIR888, MIR891B, MIR548I4, PRRG3, PRR32, DCAF12L1, RBMX2, SLC25A14, ATP2B3, GPR119, BCORL1,
SASH3, AIFM1, ZNF280C, XPNPEP2, ENOX2, OR13H1, ETDB, HPRT1, PHF6, MIR320D2, MIR450A1, MIR450A2, MIR503, MIR424, MIR542, MIR503HG, MIR450B, SMIM10L2B, LINC00629, PLAC1, ZNF449, SMIM10L2A, INTS6L, MIR4731, BRS3,
MIR934, HTATSF1, ADGRG4, MAP7D3, FHL1, MIR1288, UBB, CENPV, ZNF287, ZNF624, PIGL, TRPV2, SNORD65, SNORD49A, SNORD49B, SNHG29, IGSF1, MIR504, FGF13-AS1, ZIC3, GMEB2, APLN, SMARCA1, KIAA1210, SH2D1A,
CUL4B, MIR766, ATP1B4, LAMP2, NDUFA1, UBE2A, STEEP1, CT47A3, CT47A9, CT47A1, CT47A2, CT47A4, CT47A7, CT47A6, CT47A12, CT47B1, CT47A11, CT47A8, GLUD2, CT47A5, CT47A10, MAGEC1, MIR892B, MIR892A, MIR514A2,
MIR514A3, ARHGAP36, MIR505, CXorf66, RAP2C, STK26, TFDP3, USP26, MIR19B2, MIR18B, MIR363, MIR92A2, MIR106A, MIR20B, CCDC160, RTL8A, SMIM10, RTL8C, RTL8B, PABIR3, MOSPD1, ZNF75D, CT55, PABIR2, FAM106C,
RAI1, SCIMP, LINC00892, SLC9A6, MMGT1, CT45A6, LRRC75A, WDR44, NBEAL1, MEIS3P1, PCSK6, NSDHL, LINC00670, ZSWIM7, ADORA2B, NCOR1, CCDC144A, CDRT4, CIMAP1B, FRMPD4, SLC47A1, PRMT7, SLC25A43, MAGEA6, XIAP,
LOC100129520, C1GALT1C1, MCTS1, AKAP14, SEPTIN6, NKRF, TBC1D26, CDRT15P2, RTL4, SPANXN2, SPANXN3, SPANXN1, VBP1, SPANXD, ELF4, HS6ST2-AS1, MBNL3, GPC4, UBL4A, LOC100130950, LIPC, PMP22, SAGE1, MYOCD, TTC19,
ALDH3A2, FAM138A, TVP23C, DCAF12L2, MCF2, TEKT3, VGLL1, PNMA5, HAUS7, SLC47A2, AKAP10, SLC15A5, FRMD7, GPC3, AMY2A, PNMA3, F9, VPS53, FLNA, MIR514A1, AQP7P3, LOC642929, FBXW10B, TAFA4, TNFRSF13B,
LOC440040, ULK2, KHDRBS2, EIF2D, ACTRT1, HS3ST3A1, SPATA45, ATP11C, HS6ST2, FIRRE, CT45A5, ARHGAP44, TVP23C-CDRT4, PIRT, TMEM238L, MIR744, ZNF18, DNAH9, ALDH3A1, STAG2, GABRA3, MOCS2, LOC257396, AFF2, ZNF286A,
TMLHE, MAMLD1, OCRL, EYA1, NLRP2, ZNF385D, DAAM2, TENM1, CELF2, MAP2K4, MYC

Gene list: NCIH841
disease: carcinoma; variant small cell lung cancer (lung primary) (Cell Line Ontology, CLO_0008122)
